Transcription factor: dpff-1 (Zinc finger protein dpff-1)
Species: Caenorhabditis elegans
Database: TFLink, small- and large-scale evidence

Targets (1):
pck-2
